# MPT_INCREASED_HEMOLYMPHOID_SYSTEM_TUMOR_INCIDENCE

Organism: Mus musculus
Source: MSigDB 2026.2.Mm, tumour phenotype ontology

greater than the expected number of tumors originating in the hemolymphoid system in a given population in a given time period

Members (197):
Sirt2, Pold1, Nf2, Ski, Rbm15, E2f1, Hic1, Mcm3, Rpa1, Soat1, Rassf1, Trp53bp2, Kmt2a, Rarres1, Gpx7, S100a4, Hr, Cul9, Tcf3, Pms2, Lig4, Brca2, Wwox, Tnfrsf13b, Xrcc6,
Tlr7, Ikzf1, Smap1, Dkc1, Brip1, Zfp871, Pole, Samd9l, Rigi, Jak2, Myh14, Rbm38, Zfp14, Mlh1, Met, Egr1, H2ax, Dna2, Sptbn1, Fdxr, Polg, Anxa7, Aire, Mzf1, Ctsg,
Pml, Atm, Cdkn2a, Abraxas2, Trp53bp1, Mcm4, Prf1, Stag1, Tnk1, Rc3h1, Hat1, Mtus1, Recql4, Tet2, Ing2, Pten, Prdm2, Rnf8, Cdc20, Smurf2, Trp73, Alox15, Brca1, Flt3, Suv39h1,
Mcm2, Dnmt3a, Cdkn2c, Chd2, Trim37, Zfand2b, Ptch1, Blm, Smg1, Pole4, Crebbp, Bcl2, Ifng, Uimc1, Srpx, Trim62, Bub1b, Mir146, Ncoa3, Irf1, Trp63, Bad, Klf14, Slc33a1, Nfe2,
Rb1, Nf1, Exo1, Arid4a, Ighm, Per2, Bap1, Abraxas1, Usp44, Bmf, Flcn, Hephl1, Prkdc, Sod2, Apex1, Esr2, Kras, Htatip2, Trp53, Zeb1, Bin3, Phf6, Fasl, Epm2a, Blnk,
Myc, Mtf1, Nme1, Mdm2, Stk4, Lpo, Cdkn1a, Kitl, Rint1, Rcbtb2, Stk38, Prdx1, Mgmt, Inpp5d, Sav1, Cebpa, Ppp5c, Bccip, Skil, Asxl1, Ndrg2, Atad5, Suz12, Irf8, Ung,
Fen1, Mus81, Dclre1a, Rbbp8, Tpx2, Msh2, Hmga1, S1pr2, Bub1, Tusc2, Terc, Runx1, Eaf2, Fli1, Nbn, Sipa1, Lzts1, Lig1, Becn1, Etv6, Chordc1, Robo1, Pinx1, Spi1, Tbrg1,
Ssbp2, Hace1, Cop1, Msh6, Pdcd4, Suv39h2, Tgfbi, Tmprss11d, Igha, Ing1, Rassf5, Rad50, Ikzf3, Plk1, Fhit, Aurka, Pcbp4, Chfr, Nsmce2, Fbxo4, Mtss1, Slc29a3

Exact source: MP:0010296
